GAS2L2 (Homo sapiens): relations recorded in curated interaction databases

GAS2L2 interacts with ABI2 (IntAct/BioGRID) [PMID 32296183]; ANKHD1 (BioGRID) [PMID 33961781]; ANKRD17 (BioGRID) [PMID 33961781]; BAG1 (BioGRID) [PMID 33961781]; BANP (IntAct/BioGRID) [PMID 32296183]; C1QBP (BioGRID) [PMID 33961781]; C7orf57 (BioGRID) [PMID 32296183]; CASQ1 (IntAct) [PMID 32296183]; CCDC120 (IntAct) [PMID 32296183]; CCNDBP1 (IntAct/BioGRID) [PMID 32296183]; CEP97 (BioGRID) [PMID 33961781]; CHCHD2 (BioGRID) [PMID 33961781]; CNDP2 (BioGRID) [PMID 33961781]; CROT (BioGRID) [PMID 33961781]; DISC1 (IntAct/BioGRID) [PMID 32296183]; DNAAF6 (IntAct/BioGRID) [PMID 32296183]; DPP9 (BioGRID) [PMID 33961781]; EFHC1 (IntAct/BioGRID) [PMID 32296183]; ERBIN (IntAct) [PMID 24550280]; FXR1 (IntAct) [PMID 32296183]; GNE (BioGRID) [PMID 33961781]; GOLGA2 (IntAct/BioGRID) [PMID 32296183]; GOLGA6L9 (IntAct/BioGRID) [PMID 32296183]; HMBOX1 (IntAct/BioGRID) [PMID 32296183]; HOOK2 (IntAct/BioGRID) [PMID 32296183].
GAS2L2 interacts with HSF2BP (IntAct/BioGRID) [PMID 32296183]; IPO7 (BioGRID) [PMID 33961781]; JADE2 (IntAct/BioGRID) [PMID 32296183]; KANK2 (IntAct) [PMID 32296183]; KCTD7 (IntAct/BioGRID) [PMID 32296183]; LHX3 (IntAct/BioGRID) [PMID 32296183]; LNX1 (BioGRID) [PMID 22889411]; LRP2BP (IntAct/BioGRID) [PMID 32296183]; LTV1 (IntAct) [PMID 32296183]; MAPRE1 (IntAct/BioGRID) [PMID 32296183, 33961781]; MAPRE2 (IntAct/BioGRID) [PMID 32296183, 33961781]; MAPRE3 (IntAct/BioGRID) [PMID 32296183, 33961781]; MID2 (IntAct/BioGRID) [PMID 32296183]; MORN5 (IntAct/BioGRID) [PMID 32296183]; MTA3 (BioGRID) [PMID 33961781]; MTUS2 (IntAct/BioGRID) [PMID 32296183]; NAP1L1 (IntAct/BioGRID) [PMID 32296183]; P3H2 (BioGRID) [PMID 33961781]; PAX6 (IntAct/BioGRID) [PMID 32296183]; PHF10 (BioGRID) [PMID 33961781]; PICK1 (IntAct/BioGRID) [PMID 32296183]; PPP1R13B (IntAct/BioGRID) [PMID 32296183]; PRKAR1B (IntAct/BioGRID) [PMID 32296183]; RORB (IntAct/BioGRID) [PMID 32296183]; SAT1 (IntAct/BioGRID) [PMID 32296183].
GAS2L2 interacts with SNW1 (IntAct/BioGRID) [PMID 32296183]; SOCS7 (IntAct/BioGRID) [PMID 32296183]; TFIP11 (IntAct/BioGRID) [PMID 32296183]; TRAF2 (IntAct) [PMID 32296183]; TRIM27 (IntAct/BioGRID) [PMID 32296183]; TSR3 (BioGRID) [PMID 33961781]; UBE2O (BioGRID) [PMID 33961781]; WWP2 (IntAct/BioGRID) [PMID 32296183]; YBEY (BioGRID) [PMID 33961781]; ZRANB1 (IntAct/BioGRID) [PMID 32296183].